Organism: Rattus norvegicus
Source: Gene Ontology annotations
Aspect: biological process
Evidence codes: ISO sequence orthology

Genes annotated directly: acts upstream of or within, ISO (6):
Fgfr3 Pth Il6 Mef2c Flt3lg Mir223

Genes annotated directly: involved in, ISO (4):
- Shc1 (SHC adaptor protein 1)
- Hmga2 (high mobility group AT-hook 2)
- Lef1 (lymphoid enhancer binding factor 1)
- Mir27b (microRNA 27b)

Further genes annotated to more specific terms (1):
- Fgfr2 (fibroblast growth factor receptor 2)

GO term: positive regulation of cell proliferation in bone marrow
A process that activates or increases the frequency, rate or extent of cell proliferation in the bone marrow.
Identifier: GO:0071864
Synonyms: positive regulation of bone marrow cell proliferation; up regulation of cell proliferation in bone marrow; up-regulation of cell proliferation in bone marrow; upregulation of cell proliferation in bone marrow
Parent terms: is a positive regulation of cell population proliferation; is a regulation of cell proliferation in bone marrow
Regulates: positively regulates cell proliferation in bone marrow
Child terms with annotated genes: fibroblast growth factor receptor signaling pathway involved in positive regulation of cell proliferation in bone marrow (1)
